Organism: Homo sapiens
Source: Enrichr library Virus-Host PPI P-HIPSTer 2020
Set type: human proteins that interact, or are predicted to interact, with a virus or viral protein
Resource: http://phipster.org/

Genes (9):
- BRCA1 (BRCA1 DNA repair associated)
- CD8A (CD8 subunit alpha)
- CUL4B (cullin 4B)
- EP300 (EP300 lysine acetyltransferase)
- GRB2 (growth factor receptor bound protein 2)
- SRC (SRC proto-oncogene, non-receptor tyrosine kinase)
- STAT1 (signal transducer and activator of transcription 1)
- STAT3 (signal transducer and activator of transcription 3)
- XPO1 (exportin 1)

Gene list: Enterovirus C109 3C
